# mitochondrial pyruvate carrier deficiency

Organism: Rattus norvegicus
Source: Alliance of Genome Resources disease annotations
Evidence codes: IEA electronic annotation

A mitochondrial metabolism disease that is characterized by delayed psychomotor development and lactic acidosis with a normal lactate/pyruvate ratio resulting from impaired mitochondrial pyruvate oxidation and has material basis in homozygous mutation in the BRP44L gene on chromosome 6q27.

Associated genes (3):
- Mpc1 (mitochondrial pyruvate carrier 1): implicated via orthology, IEA based on MPC1 (Hsa), Mpc1 (Dme)
- Mpc1l (mitochondrial pyruvate carrier 1-like): implicated via orthology, IEA based on Mpc1 (Dme)
- Mpc1l-ps3 (mitochondrial pyruvate carrier 1-like, pseudogene 3): implicated via orthology, IEA based on Mpc1 (Dme)

Identifier: DOID:0080363
Synonyms: MPC1-RELATED CONDITION; MPYCD
Parent terms: is a autosomal recessive disease; is a lactic acidosis; is a mitochondrial metabolism disease; is a Pyruvate Metabolism, Inborn Errors; is a Psychomotor Disorders
